Structure: spleen venous sinus
Species: Mus musculus
Database: Alliance of Genome Resources curated wild-type expression
Identifier: EMAPA:37751
Parent terms: is a spleen vascular element; part of spleen red pulp
Aspect: anatomical structure

Genes expressed here (1):
- Nr5a1 (nuclear receptor subfamily 5, group A, member 1): (TS28, immunohistochemistry) PMID:10029587
